# Li-Fraumeni syndrome 2

Organism: Rattus norvegicus
Source: Rat Genome Database disease ontology annotations
Evidence codes: ISO sequence orthology

A Li-Fraumeni syndrome that has material basis in heterozygous mutation in the CHEK2 gene on chromosome 22q12.1.

Genes annotated directly (1):
- Chek2 (checkpoint kinase 2): ISO from CTD; ISO from OMIM; ISO from ClinVar PMID:10617473

Identifier: DOID:0111504
Synonyms: cancer predisposition syndrome, CHEK2-related; LFS2; TPDS4; tumor predisposition syndrome 4; tumor predisposition syndrome 4, breast/prostate/colorectal
Parent terms: is a Li-Fraumeni syndrome; is a Tumor Predisposition Syndrome
